# Abnormal eyelash morphology

Organism: Homo sapiens
Source: DisGeNET, all sources
Class: Finding

Score 0.1 to 0.3 (39):
FAS, COL3A1, COX7B, DHCR7, DKC1, FGFR1, FRG1, GJB2, HCCS, KIF11, KRAS, KRT81, KRT83, KRT86, PARN, PLCD1, TERC, TERT, PLK4, GJB6, SMCHD1, PTPN22, PHGDH, TINF2, TUBGCP4,
PSAT1, MBTPS2, RTEL1, NDUFB11, WRAP53, NOP10, NHP2, XYLT1, USB1, CTC1, TUBGCP6, CANT1, DSG4, DUX4

UMLS: C2675111
